Platelet-derived growth factor receptor beta (PDGFRB)
Therapeutic Target Database, successful target

Gene: PDGFRB
Synonyms: Platelet-derived growth factor receptor 1; PDGFR1; PDGFR-beta; PDGFR-1; PDGFR; PDGF-R-beta; CD140b antigen; CD140b; CD140 antigen-like family member B; Beta-type platelet-derived growth factor receptor; Beta-PDGFR; Beta platelet-derived growth factor receptor
Class: Kinase
EC number: EC 2.7.10.1
Function: Plays an essential role in blood vessel development by promoting proliferation, migration and recruitment of pericytes and smooth muscle cells to endothelial cells. Plays a role in the migration of vascular smooth muscle cells and the formation of neointima at vascular injury sites. Required for normal development of the cardiovascular system. Required for normal recruitment of pericytes (mesangial cells) in the kidney glomerulus, and for normal formation of a branched network of capillaries in kidney glomeruli. Promotes rearrangement of the actin cytoskeleton and the formation of membrane ruffles. Binding of its cognate ligands - homodimeric PDGFB, heterodimers formed by PDGFA and PDGFB or homodimeric PDGFD -leads to the activation of several signaling cascades; the response depends on the nature of the bound ligand and is modulated by the formation of heterodimers between PDGFRA and PDGFRB. Phosphorylates PLCG1, PIK3R1, PTPN11, RASA1/GAP, CBL, SHC1 and NCK1. Activation of PLCG1 leads to the production of the cellular signaling molecules diacylglycerol and inositol 1,4,5-trisphosphate, mobilization of cytosolic Ca(2+) and the activation of protein kinase C. Phosphorylation of PIK3R1, the regulatory subunit of phosphatidylinositol 3-kinase, leads to the activation of the AKT1 signaling pathway. Phosphorylation of SHC1, or of the C-terminus of PTPN11, creates a binding site for GRB2, resulting in the activation of HRAS, RAF1 and down-stream MAP kinases, including MAPK1/ERK2 and/or MAPK3/ERK1. Promotes phosphorylation and activation of SRC family kinases. Promotes phosphorylation of PDCD6IP/ALIX and STAM. Receptor signaling is down-regulated by protein phosphatases that dephosphorylate the receptor and its down-stream effectors, and by rapid internalization of the activated receptor. Tyrosine-protein kinase that acts as cell-surface receptor for homodimeric PDGFB and PDGFD and for heterodimers formed by PDGFA and PDGFB, and plays an essential role in the regulation of embryonic development, cell proliferation, survival, differentiation, chemotaxis and migration.

Drugs by highest clinical status
Approved: Becaplermin (modulator); Sorafenib (modulator); Romiplostim (inhibitor)
Phase 3: E-3810 (inhibitor)
Phase 2: XL-820 (inhibitor); Famitinib (inhibitor)
Phase 1/2: SNN-0031 (modulator); MK-2461 (inhibitor)
Phase 1: TAK-593 (modulator)
Patented: PMID28460551-Compound-2 (inhibitor); PMID25656651-Compound-21a (inhibitor); PMID25656651-Compound-21b (inhibitor); Pyridine derivative 18 (inhibitor)
Discontinued in Phase 2: CDP-860 (modulator); SRI-62-834 (inhibitor)
Discontinued in Phase 1: CEP-2563 (inhibitor)
Terminated: RG-13022 (inhibitor); AG1295 (inhibitor)
Investigative: 3-(4-dimethylamino-benzylidenyl)-2-indolinone (inhibitor); XB-387; 6,7-Dimethoxy-4-(2-methoxy-phenoxy)-quinoline (inhibitor); 3-(6,7-Dimethoxy-quinolin-4-yloxy)-phenylamine (inhibitor); 4-(3-Ethyl-phenoxy)-6,7-dimethoxy-quinoline (inhibitor); 4-(3-Fluoro-phenoxy)-6,7-dimethoxy-quinoline (inhibitor); (2,4-dihydroindeno[1,2-c]pyrazol-3-yl)phenylamine (inhibitor); Ki-11502 (inhibitor); Bis(5-methoxybenzo[b]furan-2-yl)methanone (inhibitor); 6,7-Dimethoxy-4-(3-methoxy-phenoxy)-quinoline (inhibitor); PDGF receptor tyrosine kinase inhibitor III (inhibitor); 4-(3,5-Dimethoxy-phenoxy)-6,7-dimethoxy-quinoline (inhibitor); 6,7-Dimethoxy-4-phenoxy-quinoline (inhibitor); 4-(2,3-Dimethoxy-phenoxy)-6,7-dimethoxy-quinoline (inhibitor); 3-(6,7-Dimethoxy-quinolin-4-yloxy)-phenol (inhibitor); 6,7-Dimethoxy-4-(4-methoxy-phenoxy)-quinoline (inhibitor); AGL 2043 (inhibitor); 6,7-Dimethoxy-4-m-tolyloxy-quinoline (inhibitor); 4-(3-Ethoxy-phenoxy)-6,7-dimethoxy-quinoline (inhibitor); 6,7-Dimethoxy-4-(3-nitro-phenoxy)-quinoline (inhibitor); 3-Cyclopentyl-6,7-dimethoxy-quinoline (inhibitor); 6,7-Dimethoxy-3-pyridin-3-yl-quinoline (inhibitor); 1-Phenyl-1H-benzoimidazol-5-ol (inhibitor); 1-Phenyl-1H-benzoimidazole (inhibitor); 4-Benzoimidazol-1-yl-phenylamine (inhibitor); 5-(6,7-Dimethoxy-quinolin-3-yl)-1H-pyridin-2-one (inhibitor); Benzyl-(6,7-dimethoxy-quinolin-3-yl)-amine (inhibitor); Bis(5-hydroxybenzo[b]furan-2-yl)methanone (inhibitor); 7-Methoxy-3-pyridin-4-yl-quinoline (inhibitor); 5-Methoxy-1-phenyl-1H-benzoimidazole (inhibitor); 4-(3-Bromo-phenoxy)-6,7-dimethoxy-quinazoline (inhibitor); 4-(6,7-Dimethoxy-quinolin-3-yl)-benzoic acid (inhibitor); Bis(6-hydroxybenzo[b]furan-2-yl)methanone (inhibitor); 6-Methoxy-3-pyridin-4-yl-quinoline (inhibitor); 3-Thiophen-3-yl-quinoline (inhibitor); 4-(3-Bromo-phenoxy)-6,7-dimethoxy-quinoline (inhibitor); 7-Fluoro-3-thiophen-3-yl-quinoline (inhibitor); 6,7-Dimethoxy-3-((E)-styryl)-quinoline (inhibitor); 3-(1H-Indol-3-yl)-6,7-dimethoxy-quinoline (inhibitor); 3-Benzyloxy-6,7-dimethoxy-quinoline (inhibitor); Bis(5-aminobenzo[b]furan-2-yl)methanone (inhibitor); 6,7-Dimethoxy-3-(3-methoxy-phenyl)-quinoline (inhibitor); 3-((E)-Styryl)-quinoline (inhibitor); 5,7-Dimethyl-3-thiophen-3-yl-quinoline (inhibitor); 6,7-Dimethoxy-3-(4-nitro-phenyl)-quinoline (inhibitor); 3-Cyclohexylethynyl-6,7-dimethoxy-quinoline (inhibitor); 3-(3,4-Dimethoxy-phenyl)-6,7-dimethoxy-quinoline (inhibitor); 7-Thiophen-3-yl-[1,3]dioxolo[4,5-g]quinoline (inhibitor); 3-(3-Fluoro-phenyl)-6,7-dimethoxy-quinoline (inhibitor); 3-(3,4-Difluoro-phenyl)-6,7-dimethoxy-quinoline (inhibitor); 6,7-Dimethoxy-3-p-tolyl-quinoline (inhibitor); 6,7-Dichloro-3-thiophen-3-yl-quinoline (inhibitor); RPR-108514A (inhibitor); 6,7-Dimethoxy-3-(4-methoxy-phenyl)-quinoline (inhibitor); 6,7-Dimethoxy-3-thiophen-2-yl-quinoline (inhibitor); 6,7-Dimethoxy-3-phenyl-quinoline (inhibitor); 3-(1H-Indol-3-yl)-quinoline (inhibitor); 4-(6,7-Dimethoxy-quinolin-3-yl)-phenol (inhibitor); 3-Pyridin-4-yl-quinolin-7-ol (inhibitor); 3-(4-Fluoro-phenyl)-6,7-dimethoxy-quinoline (inhibitor)
Investigative: (benzo[b]furan-2-yl)-(1H-indol-2-yl)methanone (inhibitor); 3-Pyridin-3-yl-quinoline-6,7-diol (inhibitor); 4-(5-Methoxy-benzoimidazol-1-yl)-phenylamine (inhibitor); 3-(2-Cyclohexyl-ethyl)-6,7-dimethoxy-quinoline (inhibitor); 3-Pyridin-4-yl-quinoline-5,7-diol (inhibitor); 3-Cyclopent-1-enyl-6,7-dimethoxy-quinoline (inhibitor); Bis(5-acetoxybenzo[b]furan-2-yl)methanone (inhibitor); 3-(3,4-Dichloro-phenyl)-6,7-dimethoxy-quinoline (inhibitor); 5,7-Dimethoxy-3-pyridin-4-yl-quinoline (inhibitor); 3-Pyridin-4-yl-quinoline (inhibitor); 6,7-Difluoro-3-thiophen-3-yl-quinoline (inhibitor); 5,7-Dimethoxy-3-thiophen-3-yl-quinoline (inhibitor); 5,6,7-Trimethoxy-3-pyridin-4-yl-quinoline (inhibitor); 6,7-Dimethoxy-3-pyridin-4-yl-quinoline (inhibitor); 7-Methoxy-3-thiophen-3-yl-quinoline (inhibitor); 6-Methoxy-3-thiophen-3-yl-quinoline (inhibitor); RPR-101511 (inhibitor); 6,7-Dimethoxy-3-phenylethynyl-quinoline (inhibitor); 4-(3,4-Dimethoxy-phenoxy)-6,7-dimethoxy-quinoline (inhibitor); Bis(benzo[b]furan-2-yl)methanone (inhibitor); 7-Chloro-3-pyridin-4-yl-quinoline (inhibitor); CP-673451 (inhibitor); 3-Benzimidazol-2-ylhydroquinolin-2-one (inhibitor); (1H-indol-2-yl)(5-methoxy-1H-indol-2-yl)methanone (inhibitor); (1H-indol-2-yl)(6-methoxy-1H-indol-2-yl)methanone (inhibitor); (1H-indol-2-yl)(5-phenoxy-1H-indol-2-yl)methanone (inhibitor); Di(1H-indol-2-yl)methanone (inhibitor); (5-fluoro-1H-indol-2-yl)-(1H-indol-2-yl)methanone (inhibitor); (5-hydroxy-1H-indol-2-yl)(1H-indol-2-yl)methanone (inhibitor); Ki-20227 (inhibitor); SU-11652 (inhibitor); GTP-14564 (inhibitor); Bis-(5-hydroxy-1H-indol-2-yl)-methanone (inhibitor); PD-0179483 (inhibitor); PD-0173952 (inhibitor); 2-(1H-indazol-3-yl)-1H-benzo[d]imidazole (inhibitor); PD-0173958 (inhibitor); PD-0173955 (inhibitor); JNJ-10198409 (inhibitor); HKI-9924129 (inhibitor); PD-0173956 (inhibitor); TG-100435 (inhibitor); PD-0166326 (inhibitor); PMID22765894C8h (inhibitor); Ro-4396686 (inhibitor); BMS-536924 (inhibitor)
